# tectum transversum

Organism: Mus musculus
Source: Alliance of Genome Resources curated wild-type expression
Aspect: anatomical structure

Genes expressed here (1):
- Kmt2d (lysine (K)-specific methyltransferase 2D): (TS26, RNA in situ) PMID:31228576; (TS23, RNA in situ) PMID:31228576

Identifier: EMAPA:38079
Parent terms: is a cranial cartilage
